Organism: Danio rerio
Source: Alliance of Genome Resources disease annotations
Evidence codes: IEA electronic annotation

Associated genes (1):
- dock7 (dedicator of cytokinesis 7): implicated via orthology, IEA based on DOCK7 (Hsa)

Disease: developmental and epileptic encephalopathy 23
A developmental and epileptic encephalopathy characterized by onset in the first months of life of intractable seizures, severely impaired psychomotor development with poor or absent speech, cortical blindness, and dysmorphic facial features that has material basis in homozygous or compound heterozygous mutation in the DOCK7 gene on chromosome 1p31.
Identifier: DOID:0080415
Synonyms: DEE23; early infantile epileptic encephalopathy 23; early-onset epileptic encephalopathy-cortical blindness-intellectual disability-facial dysmorphism syndrome; EIEE23; epilepsy-cortical blindness-intellectual disability-facial dysmorphism syndrome
Parent terms: is a early infantile epileptic encephalopathy; is a autosomal recessive disease; is a developmental and epileptic encephalopathy
